Set: ZIC5 human tf ARCHS4 coexpression
Species: Homo sapiens
Database: Enrichr library ARCHS4 TFs Coexp
Set type: genes whose expression correlates most with the named gene across public RNA-seq samples
Resource: http://amp.pharm.mssm.edu/archs4

Genes (299):
AASS ABHD12B ACVR2B ADAMTS19 ADGRL2 ADNP2 AIF1L AKIRIN1 ALDH7A1 ANKRD18CP ANOS1 APELA ARID3B ATP5MF AUTS2 BCAT1 BEND3 BEX3 BPTF C13orf42 CA14 CACHD1 CBS CBX1 CBX2
CCAR1 CCNB1IP1 CD24 CDC25A CDC6 CDYL CEBPZ CECR2 CENPU CHAF1A CHEK1 CIB2 CKS1B CKS2 CLDN6 CLSPN CNIH4 CNMD COL26A1 COL4A6 COX7C COXFA4 CRIP3 CRIPTO CRIPTO3
CSRP2 CTBP2 CTD-3131K8.1 CYCSP35 CYP2S1 DEK DEPDC1B DESI2 DHFR DHX33 DNMT3B DPPA4 DPY30 EEF1E1 EFS EIF1AX EIF2S2 ENAH EPHA1 EPHX3 ERVMER34-1 ESF1 EXOSC8 EXTL2 FAM133B
FEZF1 FGF19 FGFR1 FKBP3 FOXD3 FOXH1 FRAS1 FZD7 G2E3 G3BP1 GABRB3 GCSH GINS1 GINS2 GJA1 GJC1 GLI2 GPATCH4 GPC4 GPR176 GRID2 GULP1 H2AZ1 HAUS1 HDAC2
HELLS HES3 HESX1 HHLA1 HMGB3 HNRNPA1 HNRNPD HSPE1 IGF2BP1 IGF2BP3 IL17RD IPO5 JADE1 JARID2 JPT2 KCNG3 KHDRBS1 KIF20B KLHDC7A KLHL23 KNOP1 KPNB1 L1TD1 LAPTM4B LARGE2
LARP7 LDHB LIN28A LOC102724560 LRRN1 LSM3 LSM5 LSM6 MAD2L1 MALSU1 MEGF10 MEX3A MFAP2 MGST1 MIS18A MMACHC MND1 MRPL20 MRPL51 MRPS21 MSANTD3-TMEFF1 MSH2 MSH6 MT-ATP8 MT-CO2
MTA3 MYH10 NALF2 NANOG NASP NDUFB4 NDUFS5 NKX1-2 NLGN4X NLN NOP10 NPM1 NR6A1 NUCKS1 OIP5 OR7E12P OTX2 PAICS PANK1 PARP1 PAWR PCLAF PET100 PFAS PFDN4
PHC1 PHGDH PIMREG PLA2G3 PODXL POLR3G POMP POU2F1 POU5F1 POU5F1B PPAT PRDM14 PRPF40A PSAT1 PSIP1 PSMA4 PSMD7 PTMA QSER1 RAN RASL11B RBIS RBPMS2 RCC2 RCOR2
RFC4 RND2 ROR1 RP11-240B13.2 RP11-307E17.11 RP11-486M3.3 RP11-640N20.6 RP11-701H24.9 RP4-613B23.5 RPL21 RPL22L1 RPL35A RPL39L RPS19 RPS27 RRAS2 RSPO4 RTRAF SALL1 SALL2 SALL4 SARNP SEC11A SEM1 SEMA6A
SEPHS1 SERBP1 SERF1B SET SFRP1 SFRP2 SGO1 SINHCAF SIX3 SLC16A1 SLC39A10 SLC7A3 SLIRP SMARCC1 SMO SMPDL3B SNRPB2 SNRPC SNRPD1 SNRPD3 SNRPE SNRPF SNRPG SNRPN SON
SOX2 SSB SSBP1 SUMO1 SYNCRIP SYT3 SYT6 TCF15 TCF7L1 TCOF1 TDRP TEAD2 TENT5B TERF1 TET1 TGIF1 TIMELESS TIMM8B TMA7 TMEM258 TMEM97 TRIM24 TRIM71 TRIML2 UBL5
UCMA UGP2 UGT3A2 UQCR10 UQCRH USP44 VANGL2 VASH2 VRTN WWC2 XRCC5 ZFP42 ZIC1 ZIC3 ZIC4 ZNF281 ZNF322 ZNF423 ZNF462 ZNF532 ZNF551 ZNF732 ZNF738 ZSCAN10
